Gene list: cholesterol efflux
Species: Homo sapiens
Database: Harmonizome dataset GO Biological Process Annotations 2025
Description: The directed movement of cholesterol, cholest-5-en-3-beta-ol, out of a cell or organelle. (Gene Ontology, GO_0033344)
Link: http://amigo.geneontology.org/amigo/term/GO:0033344
Set type: biological process
Association: gene-biological process associations from curated gene annotations
Measurement: association by literature curation

Genes (24):
ABCA5, NPC1, APOA1, ABCG5, STX12, APOM, SOAT2, SOAT1, TSKU, ABCA7, ABCG1, APOA5, APOE, ABCG8, NPC2, ABCA1, SCARB1, APOA2, APOA4, APOC1, ABCG4, APOC2, ABCA8, APOC3
